PMC3159104__F4
Homo sapiens, Harmonizome dataset PFOCR Pathway Figure Associations 2024

Extrinsic signal pathways for regulating pluripotency during reprogramming (Pathway Figure Optical Character Recognition, )

Study: PMC3159104
Link: https://pfocr.wikipathways.org/figures/PMC3159104__F4.html
Set type: pathway
Association: protein-pathway associations extracted from figures in published literature
Measurement: association by literature curation

Genes (11):
LIF CTNNB1 LIFR SMAD5 SMAD2 SMAD1 BMPR2 STAT3 SMAD4 SMAD3 BMP4
